# protein tyrosine kinase activity (GO:0004713)

Organism: Rattus norvegicus
Source: miEAA, GO Annotations indirect mature

microRNAs (7):
rno-miR-187-3p, rno-miR-193b-3p, rno-miR-214-3p, rno-miR-320-3p, rno-miR-34a-5p, rno-miR-378a-3p, rno-miR-542-3p
